GO term: calmodulin binding
Species: Candidozyma auris
Database: Gene Ontology annotations
Description: Binding to calmodulin, a calcium-binding protein with many roles, both in the calcium-bound and calcium-free states.
Identifier: GO:0005516
Parent terms: is a protein binding
Aspect: molecular function
Evidence codes: IEA electronic annotation

Genes annotated directly (3):
- B9J08_003453: enables, IEA
- B9J08_003610: enables, IEA
- B9J08_004579: enables, IEA
